# GOBP_PROTEIN_LOCALIZATION_TO_ENDOPLASMIC_RETICULUM

Organism: Mus musculus
Source: MSigDB 2026.2.Mm, GO biological process

protein localization to endoplasmic reticulum

Members (27):
- Akt1 (Akt serine/threonine kinase 1)
- Ank2 (ankyrin 2, brain)
- Btf3 (basic transcription factor 3)
- Ddrgk1 (DDRGK domain containing 1)
- Erlec1 (endoplasmic reticulum lectin 1)
- Fkrp (fukutin related protein)
- Frey1 (Frey regulator of sperm-oocyte fusion 1)
- Gabarapl2 (GABA type A receptor associated protein like 2)
- Gbf1 (golgi-specific brefeldin A-resistance factor 1)
- Gja1 (gap junction protein, alpha 1)
- Grik5 (glutamate receptor, ionotropic, kainate 5 (gamma 2))
- Hspa5 (heat shock protein family A (Hsp70) member 5)
- Insig1 (insulin induced gene 1)
- Insig2 (insulin induced gene 2)
- Kdelr1 (KDEL (Lys-Asp-Glu-Leu) endoplasmic reticulum protein retention receptor 1)
- Kdelr2 (KDEL (Lys-Asp-Glu-Leu) endoplasmic reticulum protein retention receptor 2)
- Kdelr3 (KDEL (Lys-Asp-Glu-Leu) endoplasmic reticulum protein retention receptor 3)
- Naca (nascent polypeptide-associated complex alpha polypeptide)
- Os9 (amplified in osteosarcoma)
- Pck1 (phosphoenolpyruvate carboxykinase 1, cytosolic)
- Ppp1r15a (protein phosphatase 1, regulatory subunit 15A)
- Rer1 (retention in endoplasmic reticulum sorting receptor 1)
- Rtn4 (reticulon 4)
- Sting1 (stimulator of interferon response cGAMP interactor 1)
- Ubac2 (ubiquitin associated domain containing 2)
- Vapa (vesicle-associated membrane protein, associated protein A)
- Ywhae (tyrosine 3-monooxygenase/tryptophan 5-monooxygenase activation protein, epsilon polypeptide)

Exact source: GO:0070972
